DNA/DNA annealing activity
Saccharomyces cerevisiae S288C, Gene Ontology annotations

An activity that facilitates the formation of a complementary double-stranded DNA molecule.

Identifier: GO:1990814
Synonyms: DNA reannealing activity
Parent terms: is a single-stranded DNA binding; is a catalytic activity, acting on DNA; is a annealing activity
Aspect: molecular function
Evidence codes: IDA direct assay

Genes annotated directly (2):
- MGM101 (Mgm101p): enables, IDA (part of mitochondrial DNA repair; part of mitochondrion DNA recombination) PMID:22027892
- RAD52 (recombinase RAD52): enables, IDA PMID:27362509
